Organism: Mus musculus
Source: Gene Ontology annotations
Aspect: biological process
Evidence codes: IEA electronic annotation; IMP mutant phenotype; ISO sequence orthology; ISS sequence or structural similarity

Genes annotated directly (3):
- Drd2 (dopamine receptor D2): acts upstream of or within, IMP (regulates dopamine uptake involved in synaptic transmission) PMID:12223553
- Gdnf (glial cell line derived neurotrophic factor): involved in, ISS; IEA; ISO
- Tor1a (torsin family 1, member A (torsin A)): involved in, ISS; IEA; ISO

Further genes annotated to more specific terms (3):
- Nat8l (N-acetyltransferase 8-like)
- Rab3b (RAB3B, member RAS oncogene family)
- Snca (synuclein, alpha)

GO term: regulation of dopamine uptake involved in synaptic transmission
Any process that modulates the frequency, rate or extent of the directed movement of the catecholamine neurotransmitter dopamine into a cell.
Identifier: GO:0051584
Synonyms: regulation of dopamine import involved in synaptic transmission
Parent terms: is a regulation of neurotransmitter uptake
Regulates: regulates dopamine uptake involved in synaptic transmission
Child terms with annotated genes: negative regulation of dopamine uptake involved in synaptic transmission (1); positive regulation of dopamine uptake involved in synaptic transmission (3)
